Disease: autosomal recessive thrombophilia due to protein C deficiency
Species: Xenopus laevis
Database: Alliance of Genome Resources disease annotations
Description: A protein C deficiency characterized by typically early onset of venous thrombosis although in some cases it may have a milder, later onset that has material basis in homozygous or compound heterozygous mutation in the PROC gene on chromosome 2q14.3.
Identifier: DOID:0111904
Synonyms: hereditary thrombophilia due to protein C deficiency, autosomal recessive; PROC deficiency, autosomal recessive; protein C deficiency, autosomal recessive; THPH4
Parent terms: is a autosomal recessive disease; is a Congenital Thrombotic Disease, due to Protein C Deficiency
Evidence codes: IEA electronic annotation

Associated genes (2):
- proc.S (protein C, inactivator of coagulation factors Va and VIIIa S homeolog): implicated via orthology, IEA based on PROC (Hsa)
- proc.L (protein C, inactivator of coagulation factors Va and VIIIa L homeolog): implicated via orthology, IEA based on PROC (Hsa)
